PMC7479515-mmc4.xlsx-ST-RELA-variable-Unnamed 6 RELA
Homo sapiens, Enrichr library Rummagene transcription factors

Study: PMC7479515
Set type: gene sets mined from supplementary tables of open-access papers
Resource: https://rummagene.com/

Genes (189):
LRRC61, COL1A2, ST3GAL5, SCG5, EPOR, PDE4B, CYB561D2, GPX3, MUC4, MAP4K2, METRNL, COL6A2, PEX11A, ATAD3C, AHR, SMIM3, BACE2, GPT, PRDX5, KRT75, FAIM2, PGAM2, ISOC1, CYP11A1, HSPA1A,
MAMDC4, SLC27A6, L1CAM, KCTD12, OGN, COL6A1, ARHGEF17, DOK4, DCN, TM4SF1, TMEM179B, TRPT1, ARHGEF40, STARD10, EPPK1, MOXD1, PTP4A3, EPHA2, PCDHGA11, VSNL1, RIPOR3, COL6A3, SH3BGRL3, ACP4, ADSS2,
STIP1, NUDT22, TPM1, DLK1, ACER3, ROM1, FBXO32, GRHL3, PHYHD1, PADI2, CD72, MGARP, KIF7, RRAD, COL18A1, MXRA8, ASIC1, SERPINH1, PSME1, DAB2, SDK1, TEAD3, TNFAIP8, BCL11A, ZFP36,
GRK5, ANXA11, B4GALT7, TWIST1, SLA, HLA-DOA, DAP, VCAM1, VASN, EDN2, ALX4, FTL, PLSCR3, COL1A1, BAD, WDR74, SGK1, ANXA6, ECEL1, GPSM1, SERPING1, TSKU, CATSPERE, ARHGAP10, ACP3,
MFAP2, SYNPO, FKBP2, NKD2, TMEM134, TNFAIP2, TRIP6, TMCC3, ALDH3B1, LTBP1, TNFRSF18, SMPD2, LMOD1, TCIRG1, TMEM51, RPS6KB2, TM7SF2, GCHFR, TGFBI, CALD1, GMDS, EML3, SRPK3, ANKRD53, CLGN,
KRT86, CGNL1, PCDHGC3, ADAP1, ARPC1B, PCP4, UCHL1, GSTP1, ATAD3A, CD74, CHST3, EFNA1, RAB34, SNED1, HFE, MYL9, ATF3, ABCB1, TCEA3, CYP2W1, SSTR2, POLR2C, PITX1, RASL12, CD248,
NFATC4, TMEM255A, WNT11, DALRD3, GSDMD, LUM, TFAP2C, TUBA1C, PPP1R14B, NR4A1, GALNT9, ADAM15, DEPP1, PNMA3, WDR91, DNAJC4, ARHGAP29, ST8SIA3, ACHE, NT5DC2, CASR, MPPED2, LRRC17, TMEM223, JCAD,
RAB11FIP2, CRIP1, EMX2, CTTN, EGFL7, LHFPL6, TRMT112, FOXC1, CNN2, FERMT3, ADGRG2, ATAD3B, COL5A1, CH25H
